NAB1 (NGFI-A binding protein 1)
Homo sapiens, TFLink, small-scale evidence

Targets (1):
- MSLN (mesothelin): inferred by curator [TRRUST]; PMID 29087512, 23025254
